# MP_ABNORMAL_THYROID_GLAND_PHYSIOLOGY

Organism: Mus musculus
Source: MSigDB 2026.2.Mm, Mammalian Phenotype Ontology

any functional anomaly of this endocrine gland that normally produces hormones that regulate the metabolic rate of the body

Members (29):
4931414P19Rik Abca5 Adgra1 Aire Atcay Cga Dio1 Duox2 Fas Gfra4 Ghr Glis3 Hpn Igsf1 Lep Lhx3 Lrpap1 Med1 Ncor1 Runx2 Slc26a7 Slc30a10 Thra Thrb Tk1
Tpo Tpst2 Trhr Tshr

Exact source: MP:0002876
